microRNA set: mitochondrial cytochrome c oxidase assembly (GO:0033617)
Species: Mus musculus
Database: miEAA, GO Annotations indirect mature

microRNAs (44):
- mmu-miR-1964-5p
- mmu-miR-449b
- mmu-miR-34a-5p
- mmu-miR-34b-5p
- mmu-miR-3089-5p
- mmu-miR-3475-3p
- mmu-miR-449c-5p
- mmu-miR-17-5p
- mmu-miR-759
- mmu-miR-3102-5p
- mmu-miR-139-3p
- mmu-miR-149-5p
- mmu-miR-1195
- mmu-miR-3082-5p
- mmu-miR-377-3p
- mmu-miR-139-5p
- mmu-miR-665-3p
- mmu-miR-3065-5p
- mmu-miR-132-3p
- mmu-miR-1199-5p
- mmu-miR-291b-3p
- mmu-miR-124-3p
- mmu-miR-212-3p
- mmu-miR-3057-5p
- mmu-miR-692
- mmu-miR-1949
- mmu-miR-709
- mmu-miR-340-5p
- mmu-miR-449a-5p
- mmu-miR-764-3p
- mmu-miR-804
- mmu-miR-105
- mmu-miR-129-5p
- mmu-miR-5135
- mmu-miR-34c-5p
- mmu-miR-5125
- mmu-miR-24-3p
- mmu-miR-1897-5p
- mmu-miR-323-5p
- mmu-miR-298-5p
- mmu-miR-5107-5p
- mmu-miR-342-3p
- mmu-miR-466q
- mmu-miR-3110-5p
